Organism: Xenopus laevis
Source: Alliance of Genome Resources disease annotations
Evidence codes: IEA electronic annotation

Associated genes (3):
- mbl2.L (mannose binding lectin 2 L homeolog): marker via orthology, IEA based on MBL2 (Hsa)
- f2.L (coagulation factor II, thrombin L homeolog): marker via orthology, IEA based on F2 (Hsa)
- f2.S (coagulation factor II, thrombin S homeolog): marker via orthology, IEA based on F2 (Hsa)

Disease: leptospirosis
A primary bacterial infectious disease that involves systemic infection, has material basis in Leptospira, which is transmitted by contact with water, food, or soil containing urine from the infected animals. The infection has symptom jaundice, has symptom chills, has symptom fever, has symptom muscle pain, and has symptom hepatomegaly.
Identifier: DOID:2297
Synonyms: cane cutter fever; Fort Bragg fever; leptospira canicola infection; leptospira canicola infections; leptospiroses; leptospirosis canicola
Parent terms: is a primary bacterial infectious disease; is a Spirochaetales Infections; is a Gram-Negative Bacterial Infections
